# CC2D1A (coiled-coil and C2 domain containing 1A)

Organism: Homo sapiens
Source: ChEA3 tissue library, heart
Content: genes co-expressed with the factor in samples of this tissue

Co-expressed genes (300):
NFKBIB, RNASE10, IKBKE, IFT20, PSTPIP1, MRI1, DEF6, AMDHD1, CFAP46, TAOK2, MS4A4E, SWSAP1, RNF212, DYNC2LI1, TRPV4, GMIP, POLN, ZCWPW2, TDRD12, ZNF419, MROH8, TULP2, RAET1K, PSG6, FRMPD2B,
ANKMY1, RPS11P6, AP1S3, MPZL3, SLC6A11, CD70, PNPLA1, CACNA1B, DISP1, CLCN2, OTOG, GNG3, RP11-331G2.6, RP13-130D24.1, UBASH3A, KRT8P11, ARHGAP42P4, PKMP5, KRT18P59, FCGR3B, RP11-1016B18.1, GAPDHP20, TNRC18P3, CNBD2, RPL21P135,
RPSAP5, TSR3, SLC25A38P1, ARSK, RP11-98P2.1, PPP1R26P2, CKAP2P1, PATE1, SHC1P2, RPSAP69, AP003068.18, CCL28, SULT1C4, KCNV2, DUX4L19, KRT76, TP53AIP1, ZNF33CP, TTPA, KRTAP5-5, AGGF1P3, C1orf216, DDX6P2, AC009518.2, OR14C36,
PDILT, OPN1MW, OR11H6, RP11-72M10.8, RP11-15H7.2, OR7D1P, SIGLEC21P, RP11-28O3.1, RP11-270M14.1, RP11-294C11.8, ACER3, GFRAL, FAM9B, USP9YP3, AC007551.2, PCDHA9, RP11-160H12.3, CPB2, MAP3K15, IL1R2, TSSK1A, HSP90AA2P, MZB1, FUT3, AK7,
UGT1A10, UPP2, RAET1E, C4orf36, AC083899.1, SPATA31C1, SCML4, ETF1P2, CXCL16, STAR, CIROZ, CHIAP2, RP11-820K3.3, SLC9A4, GSDMA, CASP8, RP11-334E6.2, AC008686.1, HMGB1P8, RAP1GAP, SPATA21, GPN2, ABC7-42404400C24.1, LAX1, KB-1980E6.2,
EVPL, ANKRD36BP2, KCNAB3, SLC16A2, SLC27A5, TREM1, FAM90A24, CLLU1, MUC20P1, ATF6B, KLF2P4, SDR42E1, CFAP74, EMC4, KLK10, TGFA, RP11-52B19.10, TEX101, BRPF1, ACTG1P9, SLC26A8, ABCC2, RP3-499B10.3, OTOA, P2RX3,
CATSPERG, RP11-402K9.1, USP19, SLC51A, INPP5F, RGS8, MAGIX, SPC25, GALK2, ZFR2, RIMKLBP2, SLC38A11, NOS2P3, ELAPOR1, EEF1A1P4, GCM1, ADARB1, GALR1, SMCR8, ACBD7, MPPED1, CAMK1G, MMP8, KCNC2, MAP1LC3C,
SLC25A10, MANSC1, MDS2, RP11-386I23.1, NTRK3, NIBAN3, PRELID3A, SGO2, ARHGAP8, SLC7A14, STAP2, NEK2, SLIRP, C16orf89, RPS6KA5, ST7L, CD101, VRK2, LRTOMT, MGMT, HERPUD2, AP1G1, KCNJ10, PLD6, RP11-212P7.1,
PLEKHD1, MFSD2B, FAM161A, B3GALT1, MTBP, TSPAN19, TMEM191C, FBXO24, MUC13, SEC14L6, TENM1, SIPA1L3, FRMPD1, C16orf95, ZNF687, PRKD3, BMP8B, GCNT3, TWIST1, LIMK1, DDX25, APOBEC3G, SMOX, RP11-526A4.1, ZNF556,
ZNF114, CDH15, TYW5, HK3, NAAA, IL7R, C12orf76, KRT15, CCDC125, CTD-3105H18.18, ADH4, PKN1, ZNF585A, RP11-345J4.3, PPP6C, DCDC1, HLA-DQB1, CD40, SGK3, SDCCAG8, CINP, CACNA1A, LY75-CD302, HDDC3, PRDM7,
ZNF253, PROSER3, TAF8, CEP41, RELB, GSG1, RP11-586D19.1, MRTFA, ZFP64, COQ7, NABP2, TRIQK, CTRL, TRPV1, TCFL5, RP11-451G4.2, INIP, DLGAP1, C21orf58, ATP10B, ZNF677, TNFRSF9, PSMD12, TSSC2, SLC36A4,
PSD4, FOXRED1, ZNF765, MKRN1, CNTN1, USP54, SLC35E3, NAV3, SANBR, EPHA5, MYO7A, PTGES3L, SIGLEC14, TSPEAR, MRM3, KIF18B, TONSL, SLC39A13, YRDC, THADA, GIMAP2, ANKRD36B, TRPT1, ZNF83, PTRH1
